Organism: Homo sapiens
Source: Harmonizome dataset TISSUES Text-mining Tissue Protein Expression Evidence Scores
Set type: tissue
Association: protein-tissue associations from automated text-mining of biomedical literature
Measurement: association by text-mining

Genes (66):
CALCA, MME, NGF, C1QC, LPIN1, CNTF, AKR1B1, ABHD16A, ALB, IK, TNF, TAC1, BAG6, PRX, ACE, C1QA, MPZ, PDXK, C1QB, AGER, HHIP, CD22, CD68, SEPTIN9, ATF3,
BLOC1S6, TCEA1, VCL, NIN, DHH, TERF2, NRP1, EDA, SLC9A1, NPY, SEMA3F, PSAP, CLDN1, TTN, MLLT1, CDAN1, CLDN7, SRRM1, NRP2, AIF1, IL6, AP1M2, APOD, AP2M1, NOTCH1,
INS, TAP1, MMP7, NPS, PTCH1, BDNF, POLI, EBF1, CD79A, MMP9, IL10, IL1R1, EDN1, TRPC7, OCLN, GFAP

Gene list: epineurium
The external connective-tissue sheath of a nerve trunk. (BRENDA Tissue and Enzyme Source Ontology, BTO_0003154)
